Brain - Nucleus Accumbens (Basal Ganglia) Male 30-39
Homo sapiens, Enrichr library GTEx Tissues V8 2023

Set type: genes expressed above or below average in a tissue or tissue sample
Resource: https://gtexportal.org/home/

Up-regulated or higher (100):
VAX1, GRM5, SLC35D3, SHISA9, GNAL, GABRA4, OPRK1, PDYN, LAMP5, GPR6, PDE7B, GALNTL6, CHRM4, CACNA1E, GABRB3, DGKB, CACNG4, PDE1B, NCDN, DACH2, WNT1, HTR2C, SYT16, SOWAHA, HTR6,
SH2D5, GPR101, MAPK1, ANKS1B, SV2C, CLVS1, DRD3, GRIN2B, SYNPR, KCTD4, PLPPR4, CSMD3, ANKRD63, CRYM, POU3F4, LRRC7, SYTL5, IMPG1, EFNB3, PPP4R4, PCDHGC5, LRRTM3, ST8SIA3, MINDY4B, GABRB1,
DCC, JAKMIP1, AKAP5, GPR52, SLC9A7, PHACTR1, DLX6, HTR4, C4orf50, FRMPD4, LHFPL3, VSTM2A, PTPN5, KCNQ3, PENK, PCDH11X, ACTR3B, SLC32A1, GPR139, HS6ST2, KCNA4, ABI2, FAT3, OTOF, FRRS1L,
ARPP21, COCH, GPR149, ELMOD1, NETO1, PLPPR1, KIRREL3, CYP46A1, PCP4L1, RGS8, PCDH10, CNTNAP5, PTPRO, GAD2, STRIP2, ANO3, HTR1D, CACNA2D3, ARHGEF9, LINGO3, CALB1, ANKRD34B, GABRA5, CAMKV, DRD1
